# immature T cell proliferation

Organism: Rattus norvegicus
Source: Gene Ontology annotations
Aspect: biological process
Evidence codes: ISO sequence orthology

The expansion of an immature T cell population by cell division.

Genes annotated directly (1):
- Cd209d (CD209d molecule): involved in, ISO

Further genes annotated to more specific terms (1):
Wnt4

Identifier: GO:0033079
Parent terms: is a T cell proliferation
Child terms with annotated genes: immature T cell proliferation in thymus (1)
